HNRNPA1 (Homo sapiens): relations recorded in curated interaction databases (part 1 of 2)

HNRNPA1 interacts with A2ML1 (BioGRID) [PMID 25324306]; AAR2 (BioGRID) [PMID 28515276]; AASDHPPT (BioGRID) [PMID 26344197]; AATF (BioGRID) [PMID 31363146]; ABHD16A (BIND/IntAct/HPRD) [PMID 14667819]; ACAA2 (BioGRID) [PMID 26344197]; ACE2 (BioGRID) [PMID 36057605, 36584595]; ACIN1 (IntAct/BioGRID) [PMID 22446626]; ACTB (IntAct/BioGRID) [PMID 15047060, 25324306, 35831314]; ACTN4 (BioGRID) [PMID 35831314]; ADA (BioGRID) [PMID 25324306]; ADAR (IntAct/BioGRID) [PMID 22446626, 22810585, 26496610, 34079125]; ADARB1 (IntAct/BioGRID) [PMID 26496610, 32433965]; AFDN (BioGRID) [PMID 22446626]; AGO1 (IntAct) [PMID 17932509]; AGO2 (IntAct/BioGRID) [PMID 17932509, 35831314]; AGR2 (BioGRID) [PMID 30575818]; AGRN (BioGRID) [PMID 29872149]; AHCY (IntAct) [PMID 28877994]; AHSA1 (BioGRID) [PMID 26693507]; AIMP2 (BioGRID) [PMID 22863883, 35546148]; AKAP8 (IntAct/BioGRID) [PMID 22446626, 25324306, 34079125]; AKR1B10 (BioGRID) [PMID 25324306]; ALB (BioGRID) [PMID 25324306]; ALDOA (BioGRID) [PMID 25324306].
HNRNPA1 interacts with ALPK3 (IntAct/BioGRID) [PMID 30021884]; ALYREF (BioGRID) [PMID 22446626, 34079125]; ANGEL2 (BioGRID) [PMID 25324306]; ANLN (BioGRID) [PMID 31586073]; ANXA1 (IntAct/BioGRID) [PMID 15047060, 25324306]; ANXA2 (IntAct/BioGRID) [PMID 15047060, 25324306]; ANXA5 (BioGRID) [PMID 26344197]; ANXA6 (IntAct) [PMID 15047060]; APEX1 (BioGRID) [PMID 28986522]; APOBEC3B (IntAct/BioGRID) [PMID 26496610, 34004371]; APP (BioGRID) [PMID 21832049]; AQR (IntAct/BioGRID) [PMID 22446626]; ARAF (BioGRID) [PMID 29777862]; ARF3 (BioGRID) [PMID 25324306]; ARG1 (BioGRID) [PMID 25324306]; ARHGAP23 (BioGRID) [PMID 17643375]; ARHGEF12 (IntAct/BioGRID) [PMID 30021884]; ARID2 (BioGRID) [PMID 17643375]; ARIH2 (BioGRID) [PMID 31253590]; ARL4D (BioGRID) [PMID 35844135]; ARRB1 (IntAct/BioGRID) [PMID 17620599]; ARRB2 (IntAct/BioGRID) [PMID 17620599]; ASB2 (BioGRID) [PMID 24337577]; ASPRV1 (BioGRID) [PMID 25324306]; ASXL1 (BioGRID) [PMID 36180891].
HNRNPA1 interacts with ASXL2 (BioGRID) [PMID 36180891]; ASXL3 (BioGRID) [PMID 36180891]; ATF1 (BioGRID) [PMID 25324306, 29884807, 34079125, 35271311]; ATG16L1 (BioGRID) [PMID 30196744]; ATP5F1A (IntAct/BioGRID) [PMID 15047060, 25324306]; ATP5F1B (BioGRID) [PMID 25324306]; ATP5PB (BioGRID) [PMID 26344197]; ATXN2 (BioGRID) [PMID 35831314]; AURKA (BioGRID) [PMID 23443559]; AURKB (BioGRID) [PMID 23443559]; BAG1 (BioGRID) [PMID 34428256]; BAG2 (IntAct) [PMID 18457437]; BAP1 (BioGRID) [PMID 35446349]; BCL2L1 (BioGRID) [PMID 25324306]; BGLT3 (BioGRID) [PMID 32347575]; BIRC3 (BioGRID) [PMID 30948266]; BMI1 (IntAct) [PMID 34316702]; BMP4 (BioGRID) [PMID 27684187]; BRCA1 (IntAct/BioGRID) [PMID 18391021, 29656893]; BRD4 (BioGRID) [PMID 31239290, 35987950]; BRD7 (BioGRID) [PMID 30940648]; BRINP1 (IntAct/BioGRID) [PMID 22446626]; BTF3 (BioGRID) [PMID 33644029]; BTRC (BioGRID) [PMID 36199071]; C1QBP (IntAct) [PMID 26184334].
HNRNPA1 interacts with C3 (BioGRID) [PMID 25324306]; CAD (BioGRID) [PMID 35831314]; CALCOCO2 (BioGRID) [PMID 33545068]; CALML3 (BioGRID) [PMID 25324306]; CALML5 (BioGRID) [PMID 25324306]; CALR (BioGRID) [PMID 24981860]; CAND1 (IntAct/BioGRID) [PMID 21145461]; CANX (BioGRID) [PMID 25324306]; CAPN2 (BioGRID) [PMID 17643375]; CAPRIN1 (BioGRID) [PMID 25324306]; CAPZB (BioGRID) [PMID 35271311]; CARF (BioGRID) [PMID 22446626]; CARM1 (BioGRID) [PMID 19101556]; CARS1 (BioGRID) [PMID 26344197]; CBX1 (IntAct) [PMID 20360068]; CCAR1 (BioGRID) [PMID 34079125]; CCAR2 (BioGRID) [PMID 22863883, 25324306, 34079125]; CCDC50 (BioGRID) [PMID 32560659]; CCDC8 (BioGRID) [PMID 24711643]; CCNF (BioGRID) [PMID 36114006]; CCNK (BioGRID) [PMID 34079125]; CCNT1 (BioGRID) [PMID 17643375]; CD4 (IntAct/BioGRID) [PMID 15047060]; CD81 (BioGRID) [PMID 23463506]; CDC37 (BioGRID) [PMID 16611982].
HNRNPA1 interacts with CDC42 (BioGRID) [PMID 26344197]; CDC5L (BioGRID) [PMID 22446626, 26186194]; CDK2 (BioGRID) [PMID 21319273]; CDK7 (BioGRID) [PMID 36042349]; CDK9 (BioGRID) [PMID 17643375, 26209609]; CDKN2AIP (BioGRID) [PMID 25324306, 34079125]; CELF1 (BioGRID) [PMID 29395067, 34079125]; CELF2 (BioGRID) [PMID 34079125]; CENPC (BioGRID) [PMID 17643375]; CFL1 (BioGRID) [PMID 25324306]; CFL2 (BioGRID) [PMID 35831314]; CFTR (IntAct) [PMID 29924966, 36012204]; CHD3 (BioGRID) [PMID 28977666]; CHD4 (BioGRID) [PMID 28977666]; CHERP (BioGRID) [PMID 34079125]; CHMP4B (BioGRID) [PMID 31586073]; CHTOP (BioGRID) [PMID 34079125]; CHUK (BioGRID) [PMID 24720748]; CIRBP (IntAct/BioGRID) [PMID 26496610]; CIT (BioGRID) [PMID 31586073]; CKMT1A (BioGRID) [PMID 25324306]; CKMT1B (BioGRID) [PMID 25324306]; CLIC4 (BioGRID) [PMID 22939629]; CLK1 (BioGRID) [PMID 26167880]; CLTC (BioGRID) [PMID 25324306].
HNRNPA1 interacts with CMTR1 (BioGRID) [PMID 30320910]; COPB2 (BioGRID) [PMID 35271311]; COPS5 (IntAct/BioGRID) [PMID 21145461]; COX15 (IntAct/BioGRID) [PMID 29128334]; CPSF2 (BioGRID) [PMID 22446626]; CPSF6 (BioGRID) [PMID 22446626, 34079125, 35271311]; CPSF7 (BioGRID) [PMID 22939629, 34079125]; CRB1 (IntAct) [PMID 26184334]; CRIP1 (BioGRID) [PMID 26344197]; CRNKL1 (BioGRID) [PMID 35831314]; CSDE1 (BioGRID) [PMID 34079125]; CSF2 (BioGRID) [PMID 12565831]; CSMD1 (IntAct/BioGRID) [PMID 30021884]; CSTF1 (BioGRID) [PMID 22446626]; CSTF3 (BioGRID) [PMID 22446626]; CTBP1 (IntAct) [PMID 31041561]; CTNNB1 (BioGRID) [PMID 15492215, 16230076, 27684187]; CTSD (BioGRID) [PMID 25324306]; CTTN (IntAct) [PMID 28877994]; CUL1 (IntAct/BioGRID) [PMID 21145461]; CUL2 (IntAct/BioGRID) [PMID 21145461]; CUL3 (IntAct/BioGRID) [PMID 21145461, 35563538]; CUL4B (IntAct/BioGRID) [PMID 21145461]; CUL5 (IntAct/BioGRID) [PMID 21145461]; CUL7 (BioGRID) [PMID 24711643].
HNRNPA1 interacts with CWC15 (BioGRID) [PMID 35831314]; CYB5B (BioGRID) [PMID 26344197]; CYLD (BioGRID) [PMID 27591049]; DANCR (BioGRID) [PMID 31868085]; DAP3 (IntAct/BioGRID) [PMID 25324306, 26186194, 28514442, 33961781]; DAZAP1 (BioGRID) [PMID 34079125]; DAZL (BioGRID) [PMID 29395067]; DCD (BioGRID) [PMID 25324306]; DCP1A (HPRD) [PMID 16364915]; DCP2 (HPRD) [PMID 16364915]; DCUN1D1 (IntAct/BioGRID) [PMID 21145461]; DDRGK1 (BioGRID) [PMID 32807901]; DDX1 (BioGRID) [PMID 22446626, 22939629, 25324306]; DDX17 (BioGRID/HPRD) [PMID 15848144, 17643375, 22446626, 25324306, 26344197, 34079125]; DDX21 (IntAct/BioGRID) [PMID 22446626, 30021884, 35271311]; DDX23 (BioGRID/HPRD) [PMID 15848144, 22446626]; DDX24 (BioGRID) [PMID 35864588]; DDX28 (BioGRID) [PMID 22446626, 25324306]; DDX39B (BioGRID) [PMID 35831314, 35973989]; DDX3X (IntAct/BioGRID) [PMID 15047060, 25324306]; DDX41 (IntAct) [PMID 25920683]; DDX49 (BioGRID) [PMID 34079125]; DDX5 (IntAct/BioGRID/HPRD) [PMID 15047060, 15848144, 17643375, 22446626, 25324306, 34079125 and 1 more]; DDX6 (IntAct/BioGRID/HPRD) [PMID 16364915, 25324306, 26184334, 35271311]; DHRS2 (IntAct) [PMID 15047060].
HNRNPA1 interacts with DHX15 (BioGRID) [PMID 22446626, 25324306]; DHX30 (IntAct/BioGRID) [PMID 22446626, 25324306, 28514442]; DHX36 (BioGRID) [PMID 25324306, 26186194]; DHX9 (IntAct/BioGRID/HPRD) [PMID 15848144, 22446626, 22863883, 25324306, 26496610, 34079125 and 2 more]; DICER1 (IntAct) [PMID 21858095]; DIMT1 (BioGRID) [PMID 25324306]; DKC1 (BioGRID) [PMID 34079125]; DNAJA3 (BioGRID) [PMID 33957083]; DNAJB1 (BioGRID) [PMID 33957083]; DNAJB3 (BioGRID) [PMID 33957083]; DNAJC10 (BioGRID) [PMID 25324306]; DNAJC12 (BioGRID) [PMID 33957083]; DNAJC19 (BioGRID) [PMID 33957083]; DNAJC2 (BioGRID) [PMID 33957083]; DNAJC8 (BioGRID) [PMID 33957083]; DNTTIP2 (IntAct/BioGRID) [PMID 26186194, 28514442]; DOT1L (BioGRID) [PMID 35850772]; DPP4 (BioGRID) [PMID 34709727]; DROSHA (BioGRID) [PMID 34079125]; DSG1 (BioGRID) [PMID 25324306]; DSP (BioGRID) [PMID 25324306]; DTX3 (BioGRID) [PMID 33403043]; DUSP11 (IntAct/BioGRID) [PMID 26186194, 26496610, 28514442, 33961781]; DUT (BioGRID) [PMID 26344197]; E2F1 (BIND) [PMID 12808131].
HNRNPA1 interacts with E2F4 (BIND) [PMID 11799066]; ECPAS (BioGRID) [PMID 17643375]; ECT2 (BioGRID) [PMID 31586073]; EDC3 (HPRD) [PMID 16364915]; EDC4 (HPRD) [PMID 16364915]; EED (BioGRID) [PMID 24457600]; EEF1A1 (BioGRID) [PMID 25324306, 26344197]; EEF1B2 (IntAct) [PMID 15047060]; EEF1G (BioGRID) [PMID 25324306]; EEF2 (BioGRID) [PMID 25324306]; EFTUD2 (BioGRID/HPRD) [PMID 15848144, 28515276]; EGFR (IntAct/BioGRID) [PMID 31980649]; EIF2B1 (BioGRID) [PMID 25324306]; EIF2B3 (BioGRID) [PMID 25324306]; EIF3B (IntAct) [PMID 15047060]; EIF3C (IntAct) [PMID 15047060]; EIF3D (IntAct) [PMID 15047060]; EIF3E (IntAct) [PMID 15047060]; EIF3F (BioGRID) [PMID 31527668]; EIF3H (BioGRID) [PMID 25324306]; EIF3I (IntAct) [PMID 15047060]; EIF3K (IntAct) [PMID 15047060]; EIF3M (IntAct) [PMID 15047060]; EIF4A2 (IntAct/BioGRID) [PMID 15047060, 25324306]; EIF4A3 (IntAct/DIP/BioGRID) [PMID 14730019, 23084401, 23085716, 25324306].
HNRNPA1 interacts with EIF4B (BioGRID) [PMID 29228324]; EIF4E (IntAct) [PMID 19262567]; EIF4EBP1 (BioGRID) [PMID 26344197]; ELAVL1 (IntAct/BioGRID/HPRD) [PMID 15848144, 19322201, 22446626, 25324306, 26496610, 29395067 and 3 more]; ENO1 (IntAct/BioGRID) [PMID 15047060, 25324306]; EPPK1 (BioGRID) [PMID 25324306]; EPRS1 (BioGRID) [PMID 35831314]; ERG (BioGRID) [PMID 24591637]; ESR1 (IntAct/BioGRID) [PMID 20348541, 21182205]; EWSR1 (BioGRID) [PMID 22446626, 25324306, 29884807, 34079125]; EXOSC4 (IntAct/BioGRID) [PMID 26496610]; EZH2 (BioGRID) [PMID 36517590]; FAF1 (BioGRID) [PMID 28443643]; FAM120A (IntAct/BioGRID) [PMID 25324306, 26186194, 26496610, 28514442, 33961781, 34079125]; FAM120C (BioGRID) [PMID 25324306]; FAM98B (BioGRID) [PMID 25324306]; FANCD2 (BioGRID) [PMID 31180492]; FARS2 (IntAct/BioGRID) [PMID 26186194, 28514442, 33961781]; FARSB (IntAct) [PMID 15047060]; FASTKD2 (IntAct/BioGRID) [PMID 26186194, 28514442, 33961781]; FBL (HPRD) [PMID 15848144]; FBP1 (BioGRID) [PMID 32041737]; FBXO6 (BioGRID) [PMID 22268729]; FBXW11 (BioGRID) [PMID 25900982]; FBXW7 (BioGRID) [PMID 33658012].
HNRNPA1 interacts with FDPS (BioGRID) [PMID 26344197]; FEN1 (BioGRID/HPRD) [PMID 14690413]; FGF11 (BioGRID) [PMID 28027390]; FIP1L1 (IntAct/BioGRID) [PMID 22446626, 34079125]; FLG (BioGRID) [PMID 25324306]; FLG2 (IntAct/BioGRID) [PMID 25324306, 26184334]; FLNA (BioGRID) [PMID 25324306]; FN1 (BioGRID) [PMID 19738201]; FOXC1 (BioGRID) [PMID 34551306]; FOXO1 (BioGRID) [PMID 36964488]; FOXP3 (BioGRID) [PMID 34080184]; FREM2 (IntAct/BioGRID) [PMID 30021884]; FRMD4A (BioGRID) [PMID 17643375]; FUBP1 (BioGRID) [PMID 34079125]; FUBP3 (IntAct/BioGRID) [PMID 26496610, 34079125]; FUS (IntAct/BioGRID) [PMID 25324306, 27460707, 29884807, 34079125, 35271311]; FYN (IntAct/BioGRID) [PMID 31980649]; G3BP1 (BioGRID) [PMID 22446626, 25324306]; G3BP2 (BioGRID) [PMID 25324306]; GABARAP (IntAct) [PMID 20562859]; GABARAPL1 (IntAct) [PMID 20562859]; GABARAPL2 (IntAct) [PMID 20562859]; GADD45A (BioGRID) [PMID 25324306]; GADD45GIP1 (BioGRID) [PMID 22446626, 26186194]; GAN (BioGRID) [PMID 26460568].
HNRNPA1 interacts with GAPDH (IntAct/BioGRID) [PMID 15047060, 25324306, 35831314]; GART (BioGRID) [PMID 26344197]; GATA4 (BioGRID) [PMID 35182466]; GDE1 (BioGRID) [PMID 25324306]; GGCT (BioGRID) [PMID 35831314]; GHET1 (BioGRID) [PMID 30988076]; GIT1 (BioGRID) [PMID 31868085]; GLDC (BioGRID) [PMID 34244482]; GLO1 (BioGRID) [PMID 26344197]; GM2A (BioGRID) [PMID 25324306]; GNAI2 (IntAct) [PMID 15047060]; GRB2 (IntAct) [PMID 12577067]; GRSF1 (BioGRID) [PMID 32877691]; GSN (BioGRID) [PMID 25324306]; GSPT1 (BioGRID) [PMID 35271311]; GSTP1 (BioGRID) [PMID 25324306]; GTF2A1 (BioGRID) [PMID 17643375]; GTF2E2 (BioGRID) [PMID 17643375]; GTF2F1 (IntAct/BioGRID) [PMID 26496610]; GTF2I (BioGRID) [PMID 25324306]; H1-10 (BioGRID/HPRD) [PMID 15848144, 25324306]; H1-2 (HPRD) [PMID 15848144]; H1-4 (BioGRID) [PMID 25324306]; H2AC4 (BioGRID) [PMID 22863883, 25324306]; H2AC8 (BioGRID) [PMID 22863883, 25324306].
HNRNPA1 interacts with H2AX (IntAct/BioGRID) [PMID 20000738]; H2BC10 (IntAct) [PMID 15047060]; H2BC4 (IntAct) [PMID 15047060]; H2BC6 (IntAct) [PMID 15047060]; H2BC7 (IntAct) [PMID 15047060]; H2BC8 (IntAct) [PMID 15047060]; H3-3A (BioGRID) [PMID 25324306]; H3-3B (BioGRID) [PMID 25324306]; H3-4 (BioGRID) [PMID 20850016]; H3C1 (BioGRID) [PMID 26912663]; H3C10 (BioGRID) [PMID 26912663]; H3C11 (BioGRID) [PMID 26912663]; H3C12 (BioGRID) [PMID 26912663]; H3C2 (BioGRID) [PMID 26912663]; H3C3 (BioGRID) [PMID 26912663]; H3C4 (BioGRID) [PMID 26912663]; H3C6 (BioGRID) [PMID 26912663]; H3C7 (BioGRID) [PMID 26912663]; H3C8 (BioGRID) [PMID 26912663]; H4C1 (BioGRID) [PMID 30804502]; H4C11 (BioGRID) [PMID 30804502]; H4C12 (BioGRID) [PMID 30804502]; H4C13 (BioGRID) [PMID 30804502]; H4C14 (BioGRID) [PMID 30804502]; H4C15 (BioGRID) [PMID 30804502].
HNRNPA1 interacts with H4C16 (BioGRID) [PMID 30804502]; H4C2 (BioGRID) [PMID 30804502]; H4C3 (BioGRID) [PMID 30804502]; H4C4 (BioGRID) [PMID 30804502]; H4C5 (BioGRID) [PMID 30804502]; H4C6 (BioGRID) [PMID 30804502]; H4C8 (BioGRID) [PMID 30804502]; H4C9 (BioGRID) [PMID 30804502]; HAL (BioGRID) [PMID 25324306]; HDAC4 (BioGRID) [PMID 27684187]; HDAC5 (BioGRID) [PMID 21081666]; HDAC6 (BioGRID) [PMID 30009671, 35676659]; HEATR3 (BioGRID) [PMID 35271311]; HEXIM1 (BioGRID) [PMID 29845934]; HEY1 (BioGRID) [PMID 27129302]; HIPK3 (BioGRID) [PMID 16000324]; HMBS (BioGRID) [PMID 26344197]; HMGA1 (IntAct/BioGRID) [PMID 18850631]; HNF4A (BIND) [PMID 14988562]; HNRNPA0 (IntAct/BioGRID) [PMID 25324306, 26496610, 34079125]; HNRNPA1L2 (IntAct/BioGRID) [PMID 26186194, 28514442, 33961781]; HNRNPA1P70 (BioGRID) [PMID 17643375]; HNRNPA2B1 (IntAct/BioGRID/HPRD) [PMID 15047060, 15848144, 17643375, 22863883, 22939629, 24981860 and 8 more]; HNRNPA3 (IntAct/BioGRID/HPRD) [PMID 15848144, 25324306, 26184334, 26496610, 30021884, 34079125]; HNRNPAB (IntAct/BioGRID) [PMID 17643375, 24981860, 25324306, 26496610, 34079125, 35831314].
HNRNPA1 interacts with HNRNPC (IntAct/BioGRID/HPRD) [PMID 11546873, 14704337, 15848144, 17643375, 22446626, 25324306 and 5 more]; HNRNPCL2 (BioGRID) [PMID 17643375]; HNRNPD (IntAct/BioGRID) [PMID 15047060, 22446626, 22939629, 25324306, 26318153, 26496610 and 2 more]; HNRNPDL (IntAct/BioGRID) [PMID 17643375, 22939629, 25324306, 26344197, 26496610, 34079125]; HNRNPF (BioGRID) [PMID 22446626, 25324306, 26344197, 34079125]; HNRNPH1 (IntAct/BioGRID) [PMID 15047060, 17643375, 22446626, 22939629, 25324306, 26344197 and 4 more]; HNRNPH2 (IntAct/BioGRID) [PMID 22446626, 25324306, 26344197, 34079125]; HNRNPH3 (IntAct/BioGRID) [PMID 22365833, 22446626, 22939629, 25324306, 26344197, 26496610 and 1 more]; HNRNPK (IntAct/BioGRID/HPRD) [PMID 15848144, 17643375, 22446626, 22939629, 25324306, 26496610 and 1 more]; HNRNPL (IntAct/BioGRID/HPRD) [PMID 15848144, 17643375, 22446626, 22939629, 25324306, 26496610 and 3 more]; HNRNPM (IntAct/BioGRID) [PMID 17643375, 22446626, 22939629, 25324306, 26496610, 34079125 and 1 more]; HNRNPR (IntAct/BioGRID/HPRD) [PMID 15848144, 17643375, 22446626, 22939629, 25324306, 26186194 and 4 more]; HNRNPU (IntAct/BioGRID/HPRD) [PMID 15848144, 22863883, 22939629, 25324306, 26496610, 34079125 and 1 more]; HNRNPUL1 (BioGRID) [PMID 25324306, 34079125]; HNRNPUL2 (IntAct/BioGRID) [PMID 17643375, 25324306, 26496610]; HRNR (BioGRID) [PMID 25324306]; HSF1 (BioGRID) [PMID 35831314, 36339263]; HSP90AA1 (IntAct/BioGRID) [PMID 15047060, 22939629]; HSP90AB1 (IntAct/BioGRID) [PMID 15047060, 17643375, 25324306]; HSPA1A (BioGRID) [PMID 25324306, 35831314]; HSPA1B (BioGRID) [PMID 25324306, 35831314]; HSPA2 (BioGRID) [PMID 17643375]; HSPA5 (IntAct/BioGRID) [PMID 24189400, 25324306]; HSPA7 (BioGRID) [PMID 25324306, 35831314]; HSPA8 (IntAct/BioGRID) [PMID 15047060, 25324306, 32687490, 35831314].
HNRNPA1 interacts with HSPA9 (BioGRID) [PMID 17643375]; HSPB1 (BioGRID) [PMID 25324306]; HSPD1 (IntAct/BioGRID) [PMID 15047060, 25324306]; HSPE1 (BioGRID) [PMID 24981860]; ICAM1 (BioGRID) [PMID 23463506]; IFI16 (BioGRID) [PMID 31665637]; IFI44L (HPRD) [PMID 15848144]; IFIT2 (IntAct/BioGRID) [PMID 21642987]; IFIT3 (IntAct/BioGRID) [PMID 21642987]; IGF2BP1 (BioGRID) [PMID 17643375, 34079125, 35271311]; IGF2BP2 (BioGRID) [PMID 17643375, 25324306, 34079125]; IGF2BP3 (BioGRID) [PMID 17643375, 35031058]; IGSF8 (BioGRID) [PMID 23463506]; IKZF1 (BioGRID) [PMID 35583604]; IKZF3 (BioGRID) [PMID 35583604]; IL36G (BioGRID) [PMID 25324306]; ILF2 (IntAct/BioGRID) [PMID 17643375, 25324306, 26496610, 35831314]; ILF3 (IntAct/BioGRID) [PMID 17643375, 25324306, 26496610, 34079125, 35271311, 35831314]; INSIG1 (BioGRID) [PMID 32322062]; INSIG2 (BioGRID) [PMID 32322062]; IQGAP1 (BioGRID) [PMID 22863883, 35831314]; ITFG1 (BioGRID) [PMID 25437307]; ITGA4 (BioGRID) [PMID 22623428]; ITPA (BioGRID) [PMID 26344197]; IVL (BioGRID) [PMID 25324306].
HNRNPA1 interacts with IVNS1ABP (BioGRID) [PMID 23825951]; JUN (IntAct) [PMID 25609649]; JUP (BioGRID) [PMID 25324306]; KAT6A (BioGRID) [PMID 36180891]; KAT8 (BioGRID) [PMID 26344197]; KCNA6 (BioGRID) [PMID 33961781]; KCTD9 (BioGRID) [PMID 36055981]; KHDRBS1 (IntAct/BioGRID) [PMID 17371836, 20186123, 24514149, 26496610, 34079125]; KHDRBS2 (BioGRID) [PMID 17643375]; KHSRP (BioGRID) [PMID 11003644, 17643375, 25324306, 34079125]; KIF14 (BioGRID) [PMID 31586073]; KIF20A (BioGRID) [PMID 31586073]; KIF23 (BioGRID) [PMID 31586073]; KLHL20 (BioGRID) [PMID 33961781]; KPLCE (BioGRID) [PMID 25324306]; KPNB1 (IntAct) [PMID 15047060]; KPRP (BioGRID) [PMID 25324306]; KRT1 (BioGRID) [PMID 25324306]; KRT10 (BioGRID) [PMID 25324306]; KRT14 (BioGRID) [PMID 25324306]; KRT15 (BioGRID) [PMID 25324306]; KRT16 (BioGRID) [PMID 25324306]; KRT17 (BioGRID) [PMID 25324306, 29859926]; KRT2 (BioGRID) [PMID 25324306]; KRT33A (BioGRID) [PMID 25324306].
HNRNPA1 interacts with KRT34 (BioGRID) [PMID 25324306]; KRT5 (BioGRID) [PMID 25324306]; KRT6A (BioGRID) [PMID 25324306]; KRT6B (BioGRID) [PMID 25324306]; KRT6C (BioGRID) [PMID 25324306]; KRT78 (BioGRID) [PMID 25324306]; KRT79 (BioGRID) [PMID 25324306]; KRT80 (BioGRID) [PMID 25324306]; KRT83 (BioGRID) [PMID 25324306]; KRT9 (BioGRID) [PMID 25324306]; L1TD1 (IntAct) [PMID 25702638]; LAMP1 (BioGRID) [PMID 25324306]; LARP1 (IntAct/BioGRID) [PMID 25324306, 26186194, 28514442]; LARP1B (IntAct/BioGRID) [PMID 26186194, 28514442, 33961781]; LARP7 (BioGRID) [PMID 17643375, 18483487, 25324306, 29845934, 34079125]; LCK (IntAct) [PMID 15047060]; LCN2 (BioGRID) [PMID 25324306]; LDHA (BioGRID) [PMID 25324306]; LENG8 (BioGRID) [PMID 34079125]; LGALS7 (BioGRID) [PMID 25324306]; LGALS7B (BioGRID) [PMID 25324306]; LGALS9 (BioGRID) [PMID 31995728]; LIG4 (BioGRID) [PMID 22990118]; LIN28A (IntAct) [PMID 34816099]; LMNA (BioGRID) [PMID 22412018, 25324306].
HNRNPA1 interacts with LMNB1 (BioGRID) [PMID 22446626]; LRPPRC (IntAct/BioGRID) [PMID 15047060, 22446626, 25324306, 35831314]; LRRK2 (IntAct) [PMID 31046837]; LSM12 (IntAct) [PMID 26184334]; LSM14A (BioGRID) [PMID 35271311]; LTV1 (BioGRID) [PMID 25324306]; MAEL (BioGRID) [PMID 24189637]; MALSU1 (IntAct/BioGRID) [PMID 26186194, 28514442, 33961781]; MAP1LC3A (IntAct) [PMID 20562859]; MAP1LC3B (IntAct) [PMID 20562859]; MAP2K1 (BioGRID) [PMID 27684187]; MAP3K14 (IntAct) [PMID 14743216]; MAPK13 (IntAct) [PMID 19135240]; MAPT (IntAct) [PMID 32812023, 35063084]; MARK2 (BioGRID) [PMID 25324306]; MAST1 (IntAct/BioGRID) [PMID 30021884]; MATR3 (IntAct/BioGRID) [PMID 22446626, 25324306, 26496610, 29511296, 29884807, 34079125]; MAX (BIND) [PMID 12808131]; MBD4 (BioGRID) [PMID 31476572]; MBNL1 (BioGRID) [PMID 34079125]; MCAT (IntAct/BioGRID) [PMID 26186194, 28514442, 33961781]; MCM2 (BioGRID) [PMID 25963833]; MCM5 (BioGRID) [PMID 25963833]; MDM2 (BioGRID) [PMID 26757361, 28035066]; MEF2A (BioGRID) [PMID 22446626].
HNRNPA1 interacts with MEPCE (IntAct/BioGRID) [PMID 17643375, 26186194, 28514442, 29845934, 33961781, 34079125]; METTL14 (IntAct/BioGRID) [PMID 29507755]; MEX3C (IntAct) [PMID 22863774]; MIR1-1 (BioGRID) [PMID 28431233]; MIR1-2 (BioGRID) [PMID 28431233]; MIR106A (BioGRID) [PMID 28431233]; MIR106B (BioGRID) [PMID 28431233]; MIR107 (BioGRID) [PMID 28431233]; MIR10B (BioGRID) [PMID 28431233]; MIR122 (BioGRID) [PMID 28431233]; MIR128-1 (BioGRID) [PMID 28431233]; MIR128-2 (BioGRID) [PMID 28431233]; MIR138-1 (BioGRID) [PMID 28431233]; MIR138-2 (BioGRID) [PMID 28431233]; MIR140 (BioGRID) [PMID 28431233]; MIR141 (BioGRID) [PMID 28431233]; MIR143 (BioGRID) [PMID 28431233]; MIR145 (BioGRID) [PMID 28431233]; MIR155 (BioGRID) [PMID 28431233]; MIR15A (BioGRID) [PMID 28431233]; MIR15B (BioGRID) [PMID 28431233]; MIR16-1 (BioGRID) [PMID 28431233]; MIR16-2 (BioGRID) [PMID 28431233]; MIR17 (BioGRID) [PMID 28431233]; MIR18A (BioGRID) [PMID 28431233].
HNRNPA1 interacts with MIR18B (BioGRID) [PMID 28431233]; MIR199A1 (BioGRID) [PMID 28431233]; MIR199A2 (BioGRID) [PMID 28431233]; MIR19A (BioGRID) [PMID 28431233]; MIR19B1 (BioGRID) [PMID 28431233]; MIR19B2 (BioGRID) [PMID 28431233]; MIR200A (BioGRID) [PMID 28431233]; MIR200B (BioGRID) [PMID 28431233]; MIR200C (BioGRID) [PMID 28431233]; MIR205 (BioGRID) [PMID 28431233]; MIR206 (BioGRID) [PMID 28431233]; MIR20A (BioGRID) [PMID 28431233]; MIR20B (BioGRID) [PMID 28431233]; MIR21 (BioGRID) [PMID 28431233]; MIR214 (BioGRID) [PMID 28431233]; MIR221 (BioGRID) [PMID 28431233]; MIR222 (BioGRID) [PMID 28431233]; MIR25 (BioGRID) [PMID 28431233]; MIR29A (BioGRID) [PMID 28431233]; MIR29B1 (BioGRID) [PMID 28431233]; MIR29B2 (BioGRID) [PMID 28431233]; MIR29C (BioGRID) [PMID 28431233]; MIR31 (BioGRID) [PMID 28431233]; MIR34A (BioGRID) [PMID 28431233]; MIR34B (BioGRID) [PMID 28431233].
HNRNPA1 interacts with MIR34C (BioGRID) [PMID 28431233]; MIR363 (BioGRID) [PMID 28431233]; MIR429 (BioGRID) [PMID 28431233]; MIR451A (BioGRID) [PMID 28431233]; MIR7-2 (BioGRID) [PMID 28431233]; MIR7-3 (BioGRID) [PMID 28431233]; MIR9-1 (BioGRID) [PMID 28431233]; MIR9-2 (BioGRID) [PMID 28431233]; MIR9-3 (BioGRID) [PMID 28431233]; MIR92A1 (BioGRID) [PMID 28431233]; MIR92A2 (BioGRID) [PMID 28431233]; MIR93 (BioGRID) [PMID 28431233]; MIR98 (BioGRID) [PMID 28431233]; MIRLET7A1 (BioGRID) [PMID 28431233]; MIRLET7A2 (BioGRID) [PMID 28431233]; MIRLET7A3 (BioGRID) [PMID 28431233]; MIRLET7B (BioGRID) [PMID 28431233]; MIRLET7C (BioGRID) [PMID 28431233]; MIRLET7D (BioGRID) [PMID 28431233]; MIRLET7E (BioGRID) [PMID 28431233]; MIRLET7F1 (BioGRID) [PMID 28431233]; MIRLET7F2 (BioGRID) [PMID 28431233]; MIRLET7G (BioGRID) [PMID 28431233]; MIRLET7I (BioGRID) [PMID 28431233]; MKI67 (HPRD) [PMID 15848144].
HNRNPA1 interacts with MKNK1 (BIND) [PMID 16111636]; MME (IntAct) [PMID 15047060]; MOV10 (IntAct/BioGRID) [PMID 17643375, 25324306, 26186194, 28514442]; MRPL1 (IntAct/BioGRID) [PMID 25324306, 26186194, 28514442, 33961781]; MRPL10 (IntAct/BioGRID) [PMID 26186194, 28514442]; MRPL11 (BioGRID) [PMID 25324306]; MRPL13 (IntAct/BioGRID) [PMID 26186194, 28514442, 33961781]; MRPL15 (BioGRID) [PMID 25324306, 26186194]; MRPL16 (BioGRID) [PMID 26186194]; MRPL18 (BioGRID) [PMID 25324306]; MRPL19 (BioGRID) [PMID 25324306]; MRPL21 (BioGRID) [PMID 26186194]; MRPL22 (BioGRID) [PMID 25324306]; MRPL24 (BioGRID) [PMID 25324306]; MRPL27 (BioGRID) [PMID 26186194]; MRPL28 (IntAct/BioGRID) [PMID 26186194, 28514442, 33961781]; MRPL3 (IntAct/BioGRID) [PMID 25324306, 26186194, 28514442]; MRPL32 (IntAct/BioGRID) [PMID 26186194, 28514442, 33961781]; MRPL35 (IntAct/BioGRID) [PMID 28514442, 33961781]; MRPL37 (BioGRID) [PMID 17643375, 25324306]; MRPL38 (BioGRID) [PMID 25324306]; MRPL39 (BioGRID) [PMID 25324306]; MRPL4 (IntAct/BioGRID) [PMID 26186194, 28514442, 33961781]; MRPL43 (BioGRID) [PMID 25324306]; MRPL44 (BioGRID) [PMID 25324306, 26186194].
HNRNPA1 interacts with MRPL45 (BioGRID) [PMID 25324306]; MRPL46 (BioGRID) [PMID 25324306]; MRPL47 (BioGRID) [PMID 26186194]; MRPL48 (BioGRID) [PMID 25324306]; MRPL50 (BioGRID) [PMID 33961781]; MRPL52 (IntAct/BioGRID) [PMID 26186194, 28514442, 33961781]; MRPL57 (IntAct/BioGRID) [PMID 26186194, 28514442, 33961781]; MRPL58 (BioGRID) [PMID 25324306, 26186194]; MRPL9 (BioGRID) [PMID 26186194, 33961781]; MRPS10 (BioGRID) [PMID 26186194]; MRPS15 (BioGRID) [PMID 25324306]; MRPS18A (IntAct/BioGRID) [PMID 26186194, 28514442]; MRPS18B (BioGRID) [PMID 25324306]; MRPS18C (BioGRID) [PMID 26186194]; MRPS2 (BioGRID) [PMID 25324306]; MRPS22 (BioGRID) [PMID 25324306, 26186194]; MRPS23 (BioGRID) [PMID 25324306, 26186194, 33961781]; MRPS24 (BioGRID) [PMID 26186194]; MRPS27 (BioGRID) [PMID 17643375, 25324306]; MRPS28 (BioGRID) [PMID 25324306]; MRPS30 (BioGRID) [PMID 25324306]; MRPS31 (BioGRID) [PMID 25324306]; MRPS35 (IntAct/BioGRID) [PMID 25324306, 28514442]; MRPS5 (BioGRID) [PMID 25324306, 26186194]; MRPS7 (IntAct/BioGRID) [PMID 25324306, 26186194, 28514442, 33961781].